Gene set: ink gland
Species: Homo sapiens
Database: Harmonizome dataset TISSUES Text-mining Tissue Protein Expression Evidence Scores
Description: The ink gland and ink sac are specializations of the rectal gland. (BRENDA Tissue and Enzyme Source Ontology, BTO_0000273)
Set type: tissue
Association: protein-tissue associations from automated text-mining of biomedical literature
Measurement: association by text-mining

Genes (86):
- IL4I1 (interleukin 4 induced 1)
- TYR (tyrosinase)
- CDKN2A (cyclin dependent kinase inhibitor 2A)
- DDC (dopa decarboxylase)
- CIB1 (calcium and integrin binding 1)
- MCM9 (minichromosome maintenance 9 homologous recombination repair factor)
- RASEF (RAS and EF-hand domain containing)
- GUCY2C (guanylate cyclase 2C)
- NPR1 (natriuretic peptide receptor 1)
- AK6 (adenylate kinase 6)
- CDK4 (cyclin dependent kinase 4)
- CDK6 (cyclin dependent kinase 6)
- CDKN1A (cyclin dependent kinase inhibitor 1A)
- CDKN2D (cyclin dependent kinase inhibitor 2D)
- KAT6A (lysine acetyltransferase 6A)
- SLC25A30 (solute carrier family 25 member 30)
- ERAP2 (endoplasmic reticulum aminopeptidase 2)
- CDK2 (cyclin dependent kinase 2)
- CD1D (CD1d molecule)
- MIRLET7D (microRNA let-7d)
- SETDB1 (SET domain bifurcated histone lysine methyltransferase 1)
- IL22 (interleukin 22)
- CUTA (cutA divalent cation tolerance homolog)
- ZBTB7B (zinc finger and BTB domain containing 7B)
- ERAP1 (endoplasmic reticulum aminopeptidase 1)
- SBDS (SBDS ribosome maturation factor)
- KIN (Kin17 DNA and RNA binding protein)
- CDKN1C (cyclin dependent kinase inhibitor 1C)
- TH (tyrosine hydroxylase)
- KLRB1 (killer cell lectin like receptor B1)
- ADORA2B (adenosine A2b receptor)
- KLRD1 (killer cell lectin like receptor D1)
- TP53 (tumor protein p53)
- SPRY2 (sprouty RTK signaling antagonist 2)
- PDPK1 (3-phosphoinositide dependent protein kinase 1)
- SATB1 (SATB homeobox 1)
- MTA1 (metastasis associated 1)
- COPS5 (COP9 signalosome subunit 5)
- IGLV2-8 (immunoglobulin lambda variable 2-8)
- EIF4EBP1 (eukaryotic translation initiation factor 4E binding protein 1)
- RPS6KA1 (ribosomal protein S6 kinase A1)
- CCND1 (cyclin D1)
- CDK7 (cyclin dependent kinase 7)
- DAPK1 (death associated protein kinase 1)
- SIX2 (SIX homeobox 2)
- TOX (thymocyte selection associated high mobility group box)
- CDKN1B (cyclin dependent kinase inhibitor 1B)
- BUB1B (BUB1 mitotic checkpoint serine/threonine kinase B)
- CDKN2B (cyclin dependent kinase inhibitor 2B)
- SP3 (Sp3 transcription factor)
- SMAD5 (SMAD family member 5)
- GSTP1 (glutathione S-transferase pi 1)
- ALAS1 (5'-aminolevulinate synthase 1)
- JUN (Jun proto-oncogene, AP-1 transcription factor subunit)
- CD226 (CD226 molecule)
- SQSTM1 (sequestosome 1)
- BCKDHA (branched chain keto acid dehydrogenase E1 subunit alpha)
- LDB3 (LIM domain binding 3)
- SMPD2 (sphingomyelin phosphodiesterase 2)
- PTTG1 (PTTG1 regulator of sister chromatid separation, securin)
- RB1 (RB transcriptional corepressor 1)
- YBX1 (Y-box binding protein 1)
- CTCF (CCCTC-binding factor)
- MYF6 (myogenic factor 6)
- IL1R1 (interleukin 1 receptor type 1)
- LUM (lumican)
- CHKA (choline kinase alpha)
- MTOR (mechanistic target of rapamycin kinase)
- SPHK1 (sphingosine kinase 1)
- HDAC9 (histone deacetylase 9)
- AKT1 (AKT serine/threonine kinase 1)
- SKP2 (S-phase kinase associated protein 2)
- H3-7 (H3.7 histone (putative))
- ADORA2A (adenosine A2a receptor)
- RASSF1 (Ras association domain family member 1)
- H3-3B (H3.3 histone B)
- H3-3A (H3.3 histone A)
- MAPK9 (mitogen-activated protein kinase 9)
- HSF1 (heat shock transcription factor 1)
- DSP (desmoplakin)
- CA9 (carbonic anhydrase 9)
- WNT1 (Wnt family member 1)
- GADD45A (growth arrest and DNA damage inducible alpha)
- CD4 (CD4 molecule)
- EIF4E (eukaryotic translation initiation factor 4E)
- MAPK8 (mitogen-activated protein kinase 8)
